Organism: Homo sapiens
Source: Harmonizome dataset TargetScan Predicted Nonconserved microRNA Targets
Set type: microRNA
Association: target gene-microRNA associations predicted using nonconserved miRNA seed sequences
Measurement: association by computational motif search

Genes (391):
NDUFV3, CTXN3, FAS, GHR, SIGLEC6, STAU1, RFTN2, GNA14, RAB8A, PPIL3, INA, CCT4, RAB3IP, LCMT2, VPS13A, SMCO3, MLH1, PROSER1, SGCD, GAD1, CKAP2L, ARHGAP9, STMP1, AMHR2, ATM,
CPD, LIX1, ATP13A4, AKAP8, SH3BGRL, LRP12, AADACL4, ABHD16A, AZI2, NDST3, PLEKHF2, MOB1B, COG6, STX3, XTBD1, DHRSX, MSTO1, CD80, PARD6B, EIF1AY, UBR7, SYT9, TMEM165, ZNF547, CRYBG1,
SDC2, LPAR4, PALLD, UNC45B, SCN11A, ZFAND1, EPS15, CCDC186, NEUROD4, PDE4DIP, TRIM22, MED11, RAB39A, CYP8B1, CTTNBP2, LIMS1, BACE2, IRF2BP2, C18orf54, ILF2, ROCK1, CLMP, USP18, SCN1A, CCNA1,
HERC1, PI4KA, GYG1, VWA5A, AQP4, TMEM267, HLA-F, MPC2, KLHL18, IMPACT, ZNF365, LYSMD3, FSIP1, RGL1, PHTF2, KCNG3, ATXN3L, PITPNB, RPRD1A, PPP1R3D, CLDN18, NOM1, PSMD9, PRLHR, PHACTR3,
MCHR2, ME1, FPR3, PKIA, STEAP1, MTF2, NIPBL, YOD1, RNF175, MS4A14, NDUFAF7, EMILIN2, HDGFL2, GNG11, GCFC2, SGCB, PIK3R3, SUV39H2, C1GALT1, TERF1, TAP2, TNFSF10, FANCD2, ATXN1, TENT2,
ZNRF2, PLBD2, HDAC9, WDR33, PARP8, SYT14, RNF125, SLCO1B3, HSCB, POLR3F, RNF4, ATRNL1, SRPK1, GAN, COL15A1, C3orf36, HDX, C1orf56, DHRS7, ELL3, RELN, GREM2, UBE2K, ERAP1, TTC17,
FGF19, FOXA2, PABIR1, CCDC141, EPS8, VCPIP1, SLC27A2, KCNK6, AP3M2, ZNF347, RNF213, IFIT2, CCR6, GRAP, EXOC4, ZDBF2, FKBP5, ROBO2, ZIC1, SEC61B, GABRA2, VBP1, DCLRE1C, MDM4, IMPA1,
APRG1, PUS10, VTCN1, CNN1, PSMC2, OAS3, MDFIC, AKR1D1, ATG16L1, CHP1, RBM25, VILL, LHX8, LAMP2, ROCK2, FGF23, TAF4B, CNTRL, HMGN5, ISOC1, DUS4L, INMT, ATG10, ACAD11, CRK,
SLC16A6, ABI2, UBE2W, PATE4, CLIP4, WRNIP1, SLC2A13, TMPO, CUL3, PBLD, ERCC4, MUC7, RAB11FIP1, STK38, ANKFY1, KDELR2, SIDT1, SLC26A2, WDR3, COPB1, ADRA1A, KLRD1, LAMC2, IGF1, PPP1R26,
CYP1A2, HCP5, FKBP1A, SRGN, COMMD9, NDRG3, EGFR, RTN4, RAP1B, SOX6, OLIG1, CTC1, KDM3B, TMTC3, EHBP1, ZNF701, KCNC2, CHST5, LINC01587, ARL8B, THEM6, UBE2J1, NAPEPLD, WDR72, TBX3,
TREML2, GPX7, DPPA4, ZNF540, RUNDC3B, CLCN4, SPESP1, ARHGAP42, INTS2, PSMA6, HAVCR1, RCHY1, TRPS1, PDK2, IL17A, PPP2R2B, RASA1, FKTN, NUTM2D, USP9Y, RILPL2, TNC, NCOR1, ZNF185, DACT1,
CD200R1, SPMIP4, NEIL2, ANO7, FBXO28, RAPGEFL1, FGF7, PTP4A1, CHMP4B, C2CD4A, ESM1, NKX3-1, RGMB, MAPT, DLEU7, NMRAL1, FBLN1, SATL1, B2M, TMEM207, MTRR, LRRC56, SLC22A7, PPP1R18, PDZD2,
TTC9, DCAF5, PLAGL1, SCG2, ADAMTS6, PHYHD1, DPPA3, DIDO1, ITGB3, TIGAR, PLEKHA1, SUPT3H, COA5, CCR2, PNPLA3, ARRDC3, PAQR8, ABCD2, TPK1, CUL2, KPNA6, CHIT1, TOM1L1, CLEC4G, PLPP4,
FAM13C, SAP18, C22orf46P, TNP1, LIMCH1, CTCF, LDHA, PLA2R1, HMGB1, CMTR2, DENND4C, OPA3, RASAL2, AFF2, PTHLH, THRB, TUBGCP4, TYK2, C5orf34, ZG16, SERPINB7, HLA-DMB, CHRNB2, UQCRB, MCTP2,
OSBPL9, WDR7, RHOT1, TNFRSF10A, ATG14, TMEM212, ZKSCAN8, CFAP77, NSRP1, SPAM1, NUMBL, APOC2, PDCD2, CHRNA5, SLC4A1, C6orf15, CD164, PPARG, ZNF830, DCHS1, NMRK1, SSH1, BTN3A3, GEMIN8, SMIM17,
PTPN2, MOB3B, HCAR1, WDFY3, MESD, STRAP, CCDC8, SULF1, CSTA, CACNA1D, DNAJB2, RNF170, ITGB3BP, LINC01565, GNPNAT1, C1QTNF6

Gene set: hsa-miR-4781-3p
Link: http://www.targetscan.org/cgi-bin/targetscan/vert_70/targetscan.cgi?mirg=hsa-miR-4781-3p
